# BIOCARTA_CPSF_PATHWAY

Organism: Homo sapiens
Source: MSigDB C2, Enrichment Map gene sets

Genes (10):
- CSTF2 (cleavage stimulation factor subunit 2)
- CPSF4 (cleavage and polyadenylation specific factor 4)
- PAPOLA (poly(A) polymerase alpha)
- BCL2L2-PABPN1 (BCL2L2-PABPN1 readthrough)
- CPSF1 (cleavage and polyadenylation specific factor 1)
- CSTF3 (cleavage stimulation factor subunit 3)
- CPSF3 (cleavage and polyadenylation specific factor 3)
- CPSF2 (cleavage and polyadenylation specific factor 2)
- PABPN1 (poly(A) binding protein nuclear 1)
- CSTF1 (cleavage stimulation factor subunit 1)
